Disease: developmental and epileptic encephalopathy 103
Species: Mus musculus
Database: Alliance of Genome Resources disease annotations
Description: A developmental and epileptic encephalopathy characterized by onset of various types of seizures in the first year of life that has material basis in heterozygous mutation in the KCNC2 gene on chromosome 12q21.
Identifier: DOID:0070389
Synonyms: DEE103; early infantile epileptic encephalopathy 103; KCNC2-RELATED DISORDER
Parent terms: is a autosomal dominant disease; is a developmental and epileptic encephalopathy
Evidence codes: IEA electronic annotation

Associated genes (1):
- Kcnc2 (potassium voltage gated channel, Shaw-related subfamily, member 2): implicated via orthology, IEA based on KCNC2 (Hsa)
